IP3 receptor isoform 2 (IP3R2)
Therapeutic Target Database, literature-reported target

Gene: ITPR2
Synonyms: Type 2 inositol 1,4,5-trisphosphate receptor; Type 2 InsP3 receptor; InsP3R2; Inositol 1,4,5-trisphosphate receptor type 2; IP3R 2
Function: Receptor for inositol 1,4,5-trisphosphate, a second messenger that mediates the release of intracellular calcium. This release is regulated by cAMP both dependently and independently of PKA (By similarity).

Drugs by highest clinical status
Investigative: inositol 2,4,5-trisphosphate (activator); decavanadate (antagonist)
